Organism: Mus musculus
Source: miEAA, miRPathDB GO Biological process mature

microRNAs (11):
mmu-miR-100-3p, mmu-miR-133b-3p, mmu-miR-186-5p, mmu-miR-1932, mmu-miR-206-3p, mmu-miR-3080-3p, mmu-miR-369-5p, mmu-miR-450a-5p, mmu-miR-532-5p, mmu-miR-7085-3p, mmu-miR-713

microRNA set: RNA metabolic process
